# positive regulation of cytosolic calcium ion concentration involved in phospholipase C-activating G protein-coupled signaling pathway (GO:0051482)

Organism: Homo sapiens
Source: miEAA, GO Annotations indirect mature

microRNAs (353):
hsa-miR-5787, hsa-miR-4500, hsa-miR-4466, hsa-miR-186-3p, hsa-miR-6804-3p, hsa-miR-338-5p, hsa-miR-212-5p, hsa-miR-519e-3p, hsa-miR-5193, hsa-miR-4434, hsa-miR-552-3p, hsa-miR-548aq-3p, hsa-miR-25-3p, hsa-miR-548ah-3p, hsa-miR-196a-3p, hsa-miR-3202, hsa-miR-382-5p, hsa-miR-30b-3p, hsa-miR-548ac, hsa-miR-1273h-5p, hsa-miR-1270, hsa-miR-4709-5p, hsa-miR-124-3p, hsa-miR-4271, hsa-miR-5589-5p,
hsa-miR-4495, hsa-miR-378a-5p, hsa-miR-3135b, hsa-miR-548bb-3p, hsa-miR-6792-3p, hsa-miR-4779, hsa-miR-3126-5p, hsa-miR-3672, hsa-miR-218-5p, hsa-miR-340-3p, hsa-miR-122-5p, hsa-miR-3187-5p, hsa-let-7e-5p, hsa-miR-6780a-3p, hsa-miR-744-5p, hsa-let-7a-5p, hsa-miR-16-5p, hsa-miR-6739-5p, hsa-miR-4463, hsa-miR-4516, hsa-miR-4505, hsa-miR-3665, hsa-miR-4458, hsa-miR-511-3p, hsa-miR-6883-5p,
hsa-miR-1236-3p, hsa-miR-324-5p, hsa-miR-4747-5p, hsa-miR-620, hsa-miR-302e, hsa-miR-106a-3p, hsa-miR-93-5p, hsa-miR-6779-5p, hsa-miR-4645-5p, hsa-miR-22-3p, hsa-miR-1193, hsa-miR-6813-3p, hsa-miR-6788-5p, hsa-miR-6501-5p, hsa-miR-663a, hsa-miR-7160-5p, hsa-miR-302c-3p, hsa-miR-6715a-3p, hsa-miR-1976, hsa-miR-410-3p, hsa-miR-6810-3p, hsa-miR-4253, hsa-miR-670-3p, hsa-miR-6864-5p, hsa-miR-942-5p,
hsa-miR-5196-3p, hsa-miR-6786-3p, hsa-miR-603, hsa-miR-371b-3p, hsa-miR-6889-3p, hsa-miR-1285-3p, hsa-miR-6499-3p, hsa-miR-3934-5p, hsa-miR-6733-3p, hsa-miR-3179, hsa-miR-34a-5p, hsa-miR-520g-3p, hsa-miR-6871-5p, hsa-miR-4273, hsa-miR-9500, hsa-miR-106b-5p, hsa-miR-7850-5p, hsa-miR-373-3p, hsa-miR-6821-3p, hsa-miR-4691-5p, hsa-miR-335-5p, hsa-miR-544b, hsa-miR-520d-3p, hsa-miR-504-5p, hsa-miR-30c-2-3p,
hsa-miR-4286, hsa-miR-302d-3p, hsa-miR-6894-3p, hsa-miR-6504-3p, hsa-miR-558, hsa-miR-1224-3p, hsa-miR-367-5p, hsa-miR-548h-3p, hsa-miR-4672, hsa-miR-4295, hsa-miR-30c-1-3p, hsa-let-7f-5p, hsa-miR-6729-3p, hsa-miR-128-2-5p, hsa-miR-6801-3p, hsa-miR-7106-5p, hsa-miR-5189-5p, hsa-miR-375-3p, hsa-miR-631, hsa-miR-548j-3p, hsa-miR-200c-3p, hsa-miR-4691-3p, hsa-miR-150-5p, hsa-miR-6833-3p, hsa-miR-6086,
hsa-miR-6781-3p, hsa-miR-6749-3p, hsa-miR-6731-5p, hsa-miR-1281, hsa-miR-6514-3p, hsa-miR-500a-3p, hsa-miR-1207-5p, hsa-miR-377-5p, hsa-miR-6887-3p, hsa-miR-6807-5p, hsa-let-7g-5p, hsa-miR-155-5p, hsa-miR-4768-5p, hsa-miR-3200-3p, hsa-miR-519b-3p, hsa-miR-6744-3p, hsa-miR-6881-3p, hsa-miR-6795-3p, hsa-miR-6830-5p, hsa-miR-3620-3p, hsa-miR-570-3p, hsa-miR-8085, hsa-miR-640, hsa-miR-4728-5p, hsa-miR-548ah-5p,
hsa-miR-4430, hsa-miR-3612, hsa-miR-202-3p, hsa-miR-6511a-5p, hsa-miR-6849-3p, hsa-miR-130b-3p, hsa-miR-296-3p, hsa-miR-3609, hsa-miR-3185, hsa-miR-454-3p, hsa-miR-125a-3p, hsa-miR-223-5p, hsa-miR-6733-5p, hsa-miR-6783-5p, hsa-miR-548am-3p, hsa-miR-548z, hsa-miR-520b-3p, hsa-miR-650, hsa-miR-4781-3p, hsa-miR-4635, hsa-miR-466, hsa-miR-519a-3p, hsa-miR-4725-3p, hsa-miR-4796-3p, hsa-miR-1908-5p,
hsa-miR-3686, hsa-miR-205-5p, hsa-miR-298, hsa-miR-526b-3p, hsa-miR-4763-5p, hsa-miR-302a-5p, hsa-miR-4487, hsa-miR-5582-3p, hsa-miR-301b-3p, hsa-miR-2467-3p, hsa-miR-4257, hsa-let-7d-5p, hsa-miR-7162-3p, hsa-miR-675-5p, hsa-miR-125b-5p, hsa-miR-873-3p, hsa-miR-4252, hsa-miR-6778-3p, hsa-miR-759, hsa-miR-362-3p, hsa-miR-301a-3p, hsa-miR-5011-5p, hsa-miR-5581-5p, hsa-miR-22-5p, hsa-miR-4749-5p,
hsa-miR-4677-5p, hsa-miR-6739-3p, hsa-miR-1266-3p, hsa-miR-6799-5p, hsa-miR-6873-3p, hsa-miR-3160-3p, hsa-miR-5089-5p, hsa-miR-6781-5p, hsa-miR-5196-5p, hsa-miR-5000-5p, hsa-miR-302b-3p, hsa-miR-1238-3p, hsa-miR-6793-3p, hsa-miR-7151-3p, hsa-miR-6826-3p, hsa-miR-6790-3p, hsa-miR-612, hsa-miR-106a-5p, hsa-miR-125a-5p, hsa-miR-6878-5p, hsa-miR-149-3p, hsa-miR-6787-3p, hsa-miR-6815-3p, hsa-miR-6780b-5p, hsa-miR-6785-5p,
hsa-miR-6875-5p, hsa-miR-4667-3p, hsa-miR-2355-5p, hsa-miR-3689c, hsa-miR-451b, hsa-miR-7156-5p, hsa-miR-190a-3p, hsa-miR-128-1-5p, hsa-miR-6843-3p, hsa-miR-1304-3p, hsa-miR-660-3p, hsa-miR-17-5p, hsa-miR-3190-5p, hsa-miR-520e-3p, hsa-miR-520c-3p, hsa-miR-8083, hsa-miR-6864-3p, hsa-miR-92b-3p, hsa-let-7b-5p, hsa-miR-483-3p, hsa-miR-561-5p, hsa-miR-33b-3p, hsa-miR-3661, hsa-miR-6827-3p, hsa-miR-3666,
hsa-miR-1205, hsa-miR-8485, hsa-miR-20a-5p, hsa-miR-744-3p, hsa-miR-4423-5p, hsa-miR-6878-3p, hsa-let-7c-5p, hsa-miR-1295b-3p, hsa-miR-6862-5p, hsa-miR-4662a-3p, hsa-miR-584-3p, hsa-miR-9-5p, hsa-miR-6506-5p, hsa-miR-20b-5p, hsa-miR-8073, hsa-miR-877-3p, hsa-miR-23a-3p, hsa-miR-4757-5p, hsa-miR-548as-3p, hsa-miR-18a-3p, hsa-miR-372-3p, hsa-miR-512-3p, hsa-miR-331-3p, hsa-miR-98-5p, hsa-miR-515-3p,
hsa-miR-548s, hsa-miR-939-3p, hsa-miR-371a-3p, hsa-miR-3192-5p, hsa-miR-2116-5p, hsa-miR-4724-5p, hsa-miR-4742-5p, hsa-miR-3153, hsa-miR-498-5p, hsa-miR-6873-5p, hsa-miR-548d-3p, hsa-miR-129-5p, hsa-miR-26b-5p, hsa-miR-4470, hsa-miR-24-3p, hsa-miR-6747-3p, hsa-miR-548ae-3p, hsa-miR-1910-3p, hsa-miR-1249-5p, hsa-miR-4706, hsa-miR-302a-3p, hsa-miR-5186, hsa-miR-4754, hsa-miR-4297, hsa-miR-4531,
hsa-miR-8077, hsa-miR-657, hsa-miR-205-3p, hsa-miR-6848-3p, hsa-miR-4731-5p, hsa-miR-3689a-3p, hsa-miR-504-3p, hsa-miR-5703, hsa-miR-5011-3p, hsa-miR-4480, hsa-miR-3157-5p, hsa-miR-2682-3p, hsa-miR-520h, hsa-miR-7-5p, hsa-miR-4673, hsa-miR-7515, hsa-miR-3941, hsa-miR-1277-5p, hsa-miR-6828-5p, hsa-miR-1914-5p, hsa-miR-519c-3p, hsa-miR-3652, hsa-miR-7851-3p, hsa-miR-661, hsa-miR-1-3p,
hsa-miR-548aj-3p, hsa-miR-6787-5p, hsa-miR-3945, hsa-miR-606, hsa-miR-4438, hsa-miR-3689b-3p, hsa-miR-6721-5p, hsa-miR-526b-5p, hsa-miR-4763-3p, hsa-miR-130a-3p, hsa-miR-6860, hsa-miR-520a-3p, hsa-miR-3130-3p, hsa-miR-3659, hsa-miR-3186-5p, hsa-miR-6797-5p, hsa-miR-548x-3p, hsa-miR-4319, hsa-let-7i-5p, hsa-miR-619-5p, hsa-miR-6780a-5p, hsa-miR-329-3p, hsa-miR-221-5p, hsa-miR-1827, hsa-miR-596,
hsa-miR-4684-3p, hsa-miR-519d-3p, hsa-miR-4663
